# negative regulation of immature T cell proliferation

Organism: Homo sapiens
Source: Gene Ontology annotations
Aspect: biological process
Evidence codes: IEA electronic annotation

Any process that stops, prevents, or reduces the frequency, rate or extent of immature T cell proliferation.

Genes annotated directly (1):
- GNRH1 (gonadotropin releasing hormone 1): involved in, IEA

Further genes annotated to more specific terms (4):
BMP4, TMEM131L, CDKN2A, IHH

Identifier: GO:0033087
Parent terms: is a regulation of immature T cell proliferation; is a negative regulation of T cell proliferation
Regulates: negatively regulates immature T cell proliferation
Child terms with annotated genes: negative regulation of immature T cell proliferation in thymus (4)
